GO term: positive regulation of type II interferon-mediated signaling pathway
Species: Homo sapiens
Database: Gene Ontology annotations
Description: Any process that increases the rate, frequency or extent of an interferon-gamma-mediated signaling pathway.
Identifier: GO:0060335
Synonyms: positive regulation of immune interferon-mediated signaling pathway; positive regulation of interferon-gamma-mediated signalling pathway
Parent terms: is a positive regulation of cytokine-mediated signaling pathway; is a positive regulation of response to type II interferon; is a regulation of type II interferon-mediated signaling pathway
Regulates: positively regulates type II interferon-mediated signaling pathway
Aspect: biological process
Evidence codes: IBA biological aspect of ancestor; IDA direct assay; IEA electronic annotation; IMP mutant phenotype

Genes annotated directly (4):
- IRGM (immunity related GTPase M): involved in, IMP (occurs in macrophage) PMID:16888103
- NLRC5 (NLR family CARD domain containing 5): involved in, IDA PMID:20061403; IMP PMID:20639463; IBA
- PARP9 (poly(ADP-ribose) polymerase family member 9): involved in, IMP PMID:27796300; IBA; IEA
- TXK (TXK tyrosine kinase): involved in, IDA PMID:11859127
